Organism: Danio rerio
Source: Alliance of Genome Resources disease annotations
Evidence codes: IEA electronic annotation

Associated genes (51):
- adipoqa (adiponectin, C1Q and collagen domain containing, a): marker via orthology, IEA based on ADIPOQ (Hsa)
- adipoqb (adiponectin, C1Q and collagen domain containing, b): marker via orthology, IEA based on ADIPOQ (Hsa)
- adipor2 (adiponectin receptor 2): marker via orthology, IEA based on Adipor2 (Rno)
- adra2a (adrenoceptor alpha 2A): marker via orthology, IEA based on ADRA2A (Hsa)
- aldh2.1 (aldehyde dehydrogenase 2 family member, tandem duplicate 1): implicated via orthology, IEA based on ALDH2 (Hsa); IEA based on Aldh2 (Rno)
- aldh2.2 (aldehyde dehydrogenase 2 family member, tandem duplicate 2): implicated via orthology, IEA based on ALDH2 (Hsa); IEA based on Aldh2 (Rno)
- apcs (amyloid P component, serum): marker via orthology, IEA based on Crp (Rno)
- ar (androgen receptor): marker via orthology, IEA based on Ar (Rno)
- arrb2a (arrestin, beta 2a): marker via orthology, IEA based on ARRB2 (Hsa)
- arrb2b (arrestin, beta 2b): marker via orthology, IEA based on ARRB2 (Hsa)
- bhmt (betaine--homocysteine S-methyltransferase): marker via orthology, IEA based on Bhmt (Rno)
- birc2 (baculoviral IAP repeat containing 2): marker via orthology, IEA based on BIRC3 (Hsa)
- c3a.1 (complement C3a, tandem duplicate 1): marker via orthology, IEA based on C3 (Rno)
- c3a.2 (complement C3a, tandem duplicate 2): marker via orthology, IEA based on C3 (Rno)
- c3a.4 (complement C3a, tandem duplicate 4): marker via orthology, IEA based on C3 (Rno)
- cahz (carbonic anhydrase): marker via orthology, IEA based on Ca3 (Rno)
- cpt1aa (carnitine palmitoyltransferase 1Aa (liver)): marker via orthology, IEA based on Cpt1a (Rno)
- crp3 (C-reactive protein 3): marker via orthology, IEA based on Crp (Rno)
- crp4 (C-reactive protein 4): marker via orthology, IEA based on Crp (Rno)
- crp6 (C-reactive protein 6): marker via orthology, IEA based on Crp (Rno)
- crp7 (C-reactive protein 7): marker via orthology, IEA based on Crp (Rno)
- ctsba (cathepsin Ba): marker via orthology, IEA based on Ctsb (Rno)
- ctsbb (cathepsin Bb): marker via orthology, IEA based on Ctsb (Rno)
- fkbp5 (FKBP prolyl isomerase 5): marker via orthology, IEA based on FKBP5 (Hsa)
- foxo1a (forkhead box O1 a): marker via orthology, IEA based on FOXO1 (Hsa)
- foxo1b (forkhead box O1 b): marker via orthology, IEA based on FOXO1 (Hsa)
- hamp (hepcidin antimicrobial peptide): marker via orthology, IEA based on Hamp (Rno)
- hmgcra (3-hydroxy-3-methylglutaryl-CoA reductase a): marker via orthology, IEA based on Hmgcr (Rno)
- hmgcrb (3-hydroxy-3-methylglutaryl-CoA reductase b): marker via orthology, IEA based on Hmgcr (Rno)
- ldlra (low density lipoprotein receptor a): marker via orthology, IEA based on LDLR (Hsa), Ldlr (Rno)
- ldlrb (low density lipoprotein receptor b): marker via orthology, IEA based on LDLR (Hsa), Ldlr (Rno)
- oclna (occludin a): marker via orthology, IEA based on Ocln (Rno)
- oclnb (occludin b): marker via orthology, IEA based on Ocln (Rno)
- pemt (phosphatidylethanolamine N-methyltransferase): marker via orthology, IEA based on Pemt (Rno)
- ppargc1a (peroxisome proliferator-activated receptor gamma, coactivator 1 alpha): marker via orthology, IEA based on Ppargc1a (Rno)
- ppargc1b (peroxisome proliferator-activated receptor gamma, coactivator 1 beta): marker via orthology, IEA based on Ppargc1b (Rno)
- rela (RELA proto-oncogene, NF-kB subunit a): marker via orthology, IEA based on Rela (Rno)
- ren (renin): marker via orthology, IEA based on Ren (Rno)
- scarb1 (scavenger receptor class B, member 1): marker via orthology, IEA based on Scarb1 (Rno)
- serpine1 (serpin peptidase inhibitor, clade E (nexin, plasminogen activator inhibitor type 1), member 1): marker via orthology, IEA based on Serpine1 (Rno)
- serpinf1 (serpin peptidase inhibitor, clade F (alpha-2 antiplasmin, pigment epithelium derived factor), member 1): marker via orthology, IEA based on Serpinf1 (Rno)
- sod2 (superoxide dismutase 2, mitochondrial): marker via orthology, IEA based on Sod2 (Rno)
- srebf1 (sterol regulatory element binding transcription factor 1): marker via orthology, IEA based on Srebf1 (Rno)
- srebf2 (sterol regulatory element binding transcription factor 2): marker via orthology, IEA based on Srebf2 (Rno)
- stat1a (signal transducer and activator of transcription 1a): marker via orthology, IEA based on Stat4 (Rno)
- tgfb1a (transforming growth factor, beta 1a): marker via orthology, IEA based on Tgfb1 (Rno)
- tjp1a (tight junction protein 1a): marker via orthology, IEA based on Tjp1 (Rno)
- tjp1b (tight junction protein 1b): marker via orthology, IEA based on Tjp1 (Rno)
- tlr4ba (toll-like receptor 4b, duplicate a): marker via orthology, IEA based on Tlr4 (Rno)
- tnfa (tumor necrosis factor a (TNF superfamily, member 2)): marker via orthology, IEA based on Tnf (Rno) | implicated via orthology, IEA based on TNF (Hsa)
- tnfb (tumor necrosis factor b (TNF superfamily, member 2)): implicated via orthology, IEA based on TNF (Hsa)

Disease: metabolic dysfunction and alcohol associated liver disease
A steatotic liver disease characterized by at least one of five specified cardiometabolic risk factors and elevated alcohol consumption. This disease is distinguished from MASLD by increased alcohol consumption and from ALD by the evidence of one or more of the specified cardiometabolic risk factors. The five cardiometabolic risk factors are: (1) higher than normal body mass index or waist circumference; (2) higher than normal serum glucose or glycated hemoglobin level, or type 2 diabetes; (3) higher than normal blood pressure or hypertensive treatment; (4) higher than normal plasma triglycerides or lipid lowering treatment; and (5) lower than normal plasma high-density lipoprotein cholesterol.
Identifier: DOID:0070508
Synonyms: Alcoholic Fatty Liver; alcoholic steatohepatitis; metabolic dysfunction and alcohol related liver disease; MetALD
Parent terms: is a alcohol-associated liver disease; is a steatotic liver disease
